Organism: Homo sapiens
Source: ChEA3 tissue library, fibroblast
Content: genes co-expressed with the factor in samples of this tissue

Co-expressed genes (300):
KHDC1P1, RP1-28C20.1, CTC-398G3.1, OR52B5P, RP1-95L4.2, ZNF839P1, MTCO1P11, NARS1P2, NF1P6, RPS12P5, AF131215.1, SNRPCP5, KIAA0040, PYY2, PSMD10P1, ZNF641, RP11-108B14.1, RPS23P5, PGAM1P6, MAPK6P2, AC011290.5, RASGEF1C, RP11-333E13.2, TBC1D3H, ZNF648,
DEF8, CAPN11, AC010150.1, BNIP3P40, OTX1, FOXN4, CTB-134H23.2, ELOA3P, DUSP9, MATCAP2, EEF1A1P3, CGGBP1, PPIAL4E, B4GALT3, IP6K2, RPS2, STK3, TBC1D3G, CFAP43, TRIM17, HSPH1, NOP2, SMIM45, LSM3P4, PRDM13,
SHISA8, URAHP, PHB1P17, AL589743.1, ZNF831, MCIDAS, HMX1, HS6ST2, CDX2, SPINK2, NSMAF, TLX3, NKX2-5, HAUS6, MAGEA11, MAGEB2, ZMYM6, HELT, NKX2-4, ZFR2, RP1-186E20.1, FBXO10, POM121L7P, GALR3, TVP23BP1,
IGKV1OR9-2, MCFD2P1, CD207, GPR15LG, DUX4L16, TRAV32, RP11-2A1.1, ISX, BRD7, SHF, NPSR1, CFAP20, ANKRD30B, DDX11, KNOP1P5, DPY19L2P5, ADAM5, MTARC1, AC128677.3, RRP7BP, CA2, E2F6P4, EN2, AC006539.6, BARHL2,
TMEM178A, DMAC2L, WNT1, MAP3K11, POU4F1, ABCC8, MAGEA6, OR52M2P, FAM166AP5, LNX2, OR7E121P, OR2M4, AMOT, WRAP73, MED27, HOXD13, PDX1, AC111200.7, TSPAN10, ATP7A, PUDPP2, HOXC13, RHOXF1P3, ACSF2, SPATA31D2P,
OR9L1P, LCN6, LBX1, TLE4, PI4KAP1, EDAR, PKN3, CDC25A, TXLNG, GBX1, TIGD7, RP1-303A1.1, RAF1, NETO2, RP6-24A23.6, H2BC3, LRIT2, KRT80, CTD-2369P2.10, U91328.2, TMEM139, CYP11B2, MYO5BP2, TRGV10, DDX19A,
RPL5P4, IRS4, HOXB9, POLE, DSCR4, CLIC5, NUP62CL, RP1-272E8.2, MYBL2, GTF2IRD2, LCMT1, SIGLEC22P, KDM4E, XK, PYCR2, SPDYC, KLHL14, PVALEF, MGAT2P2, CCDC63, ZNF209P, EXOGP1, ZNF299P, CCDC187, CLEC4F,
KRT18P57, RP11-241F15.7, AFG1L, RIOK3P1, GOLGA8CP, RP11-314A15.2, ESX1, YEATS2, TTI2, BLTP3A, GLYATL3, RECQL4, CH507-210P18.3, HM190170.1, ADRB2, PCBP2, OPRK1, PARP1, MAGEB16, EIF2AP4, UGT2B26P, RP4-555N2.4, IGKV1D-17, PABPC1P1, SLC38A8,
WFDC12, KCNK4, ARHGAP39, CLK2, CD80, MROH2A, OTUD7B, IGHV1OR15-3, USP17L18, ANKRD26P2, OR11H4, TARS2P1, AC012075.1, PRSS58, CTD-2343P13.1, OR4A46P, GGT3P, RP13-977E11.1, RP3-492P14.2, OR6B2, OR52E6, C7orf33, CH507-236L23.4, RP11-638L3.2, ANHX,
AP001425.14, OR4C9P, TRIM43CP, BECN1P2, RP11-775A1.2, OR10T2, CT45A2, GOT2, DPP9, AC092646.1, TSPY3, RP11-61D1.3, OR4A43P, RP11-983G14.5, TRIM49D2, RP11-810K23.10, DUX4L25, UGT2B25P, SSU72L2, GUCA2B, RNASE9, RP11-546B8.6, AC098826.5, CLDN25, OR2M5,
OR1X5P, MAGEA2B, FAM90A5, OR5M8, RP11-813N20.2, IGHV3-42, ZNF285CP, RP11-500M10.1, RP11-402P6.15, CHAF1B, RP11-983G14.2, RP11-127H13.1, OR4C14P, LMO7DN, RP11-294C11.1, IGHEP1, OR4A18P, OR4G1P, IFNWP18, AC079776.6, CBLN4, IGHV3-57, CTD-2564P9.3, KRTAP4-6, AC062016.3,
IGKV1-37, AC016907.2, CEACAM18, OR5L2, FAM90A14, GCSHP1, OR6C74, GSTA7P, RP11-589F4.2, RP11-554D14.1, GYG2P1, VN1R9P, GHC-602D8.2, MTND2P11, CSHL1, MAGEA7P, FNDC3CP, RP11-368M16.10, PGBP, OR13C8, OR4V1P, MTCYBP20, VN1R96P, OR7E8P, AGGF1P4

Transcription factor: FOXA1 (forkhead box A1)
